Organism: Homo sapiens
Source: Harmonizome dataset PFOCR Pathway Figure Associations 2023
Set type: pathway

Genes (11):
- BRAF (B-Raf proto-oncogene, serine/threonine kinase)
- CPE (carboxypeptidase E)
- EGF (epidermal growth factor)
- GRB2 (growth factor receptor bound protein 2)
- MTOR (mechanistic target of rapamycin kinase)
- NEB (nebulin)
- NF1 (neurofibromin 1)
- OPHN1 (oligophrenin 1)
- TGFA (transforming growth factor alpha)
- TSC1 (TSC complex subunit 1)
- TSC2 (TSC complex subunit 2)

Gene set: PMC3045854__F1
Memory genes identified in model systems overlap with genes identified in human mental retardation (Pathway Figure Optical Character Recognition, )
Study: PMC3045854
Link: https://pfocr.wikipathways.org/figures/PMC3045854__F1.html
